GO term: classical-complement-pathway C3/C5 convertase complex
Species: Rattus norvegicus
Database: Gene Ontology annotations
Description: A heterodimeric protein complex that catalyzes the cleavage of complement components C3 and C5, and acts in the classical pathway of complement activation; consists of one monomer of C2a and one monomer of C4b; C2a is the catalytic subunit, but cannot catalyze cleavage alone.
Identifier: GO:0005601
Parent terms: is a extracellular protein-containing complex; is a catalytic complex
Aspect: cellular component
Evidence codes: ISO sequence orthology; ISS sequence or structural similarity

Genes annotated directly (1):
- C3 (complement C3): part of, ISS; ISO

Genes annotated directly: part of, ISO (4):
C2 Cfb C4a C4b
